Organism: Drosophila melanogaster
Source: Alliance of Genome Resources curated wild-type expression

Genes expressed here (333):
- CG2157: (embryonic stage 13, RNA in situ); (embryonic stage 16, RNA in situ); 2 more
- CG31381 (uncharacterized protein): (embryonic stage 14, RNA in situ); (embryonic stage 16, RNA in situ); 2 more
- snu: (embryonic stage 13, RNA in situ); (embryonic stage 14, RNA in situ); 2 more
- mRpL39: (embryonic stage 13, RNA in situ); (embryonic stage 16, RNA in situ); 2 more
- Vha68-2: (embryonic stage 15, RNA in situ); (embryonic stage 14, RNA in situ); 2 more
- tko: (embryonic stage 15, RNA in situ); (embryonic stage 14, RNA in situ); 2 more
- Phb1: (embryonic stage 13, RNA in situ); (embryonic stage 14, RNA in situ); 2 more
- Ets98B: (embryonic stage 16, RNA in situ); (embryonic stage 14, RNA in situ); 2 more
- mRpL19: (embryonic stage 13, RNA in situ); (embryonic stage 16, RNA in situ); 2 more
- CG7778: (embryonic stage 15, RNA in situ); (embryonic stage 14, RNA in situ); 2 more
- Ndae1: (embryonic stage 14, RNA in situ); (embryonic stage 16, RNA in situ); 2 more
- mRpS30: (embryonic stage 15, RNA in situ); (embryonic stage 16, RNA in situ); 2 more
- ihog: (embryonic stage 15, RNA in situ); (embryonic stage 16, RNA in situ); 2 more
- ATPsynG: (embryonic stage 16, RNA in situ); (embryonic stage 14, RNA in situ); 2 more
- CG11444: (embryonic stage 13, RNA in situ); (embryonic stage 15, RNA in situ); 2 more
- Sf3b3 (Splicing factor 3b subunit 3): (embryonic stage 16, RNA in situ); (embryonic stage 15, RNA in situ); 2 more
- CG13082 (uncharacterized protein): (embryonic stage 16, RNA in situ); (embryonic stage 14, RNA in situ); 2 more
- Fur1: (embryonic stage 13, RNA in situ); (embryonic stage 14, RNA in situ); 2 more
- Chchd2: (embryonic stage 16, RNA in situ); (embryonic stage 15, RNA in situ); 2 more
- Mvd: (embryonic stage 16, RNA in situ); (embryonic stage 13, RNA in situ); 2 more
- hry (hairy): (embryonic stage 16, RNA in situ); (embryonic stage 14, RNA in situ); 2 more
- chk: (embryonic stage 15, RNA in situ); (embryonic stage 14, RNA in situ); 2 more
- Echs1: (embryonic stage 16, RNA in situ); (embryonic stage 13, RNA in situ); 2 more
- Ser: (embryonic stage, in situ reporter) PMID:9716725
- rst: (embryonic stage 14, RNA in situ); (embryonic stage 15, RNA in situ); 2 more
- CG6847: (embryonic stage 15, RNA in situ); (embryonic stage 16, RNA in situ); 2 more
- CG3529: (embryonic stage 15, RNA in situ); (embryonic stage 13, RNA in situ); 2 more
- CG34132: (embryonic stage 16, RNA in situ); (embryonic stage 15, RNA in situ); 2 more
- cad: (embryonic stage 15, RNA in situ); (embryonic stage 16, RNA in situ); 2 more
- fng: (embryonic stage 15, RNA in situ); (embryonic stage 13, RNA in situ); 2 more
- CG1785: (embryonic stage 16, RNA in situ); (embryonic stage 14, RNA in situ); 2 more
- UQCR-C2: (embryonic stage 16, RNA in situ); (embryonic stage 14, RNA in situ); 2 more
- CG6118: (embryonic stage 16, RNA in situ); (embryonic stage 15, RNA in situ); 2 more
- mRpL45: (embryonic stage 15, RNA in situ); (embryonic stage 16, RNA in situ); 2 more
- CG13847: (embryonic stage 14, RNA in situ); (embryonic stage 13, RNA in situ); 2 more
- Sec22: (embryonic stage 14, RNA in situ); (embryonic stage 16, RNA in situ); 2 more
- CG5087: (embryonic stage 15, RNA in situ); (embryonic stage 13, RNA in situ); 2 more
- CG17999: (embryonic stage 16, RNA in situ); (embryonic stage 13, RNA in situ); 2 more
- Syn1: (embryonic stage 14, RNA in situ); (embryonic stage 15, RNA in situ); 2 more
- ATPsynC: (embryonic stage 14, RNA in situ); (embryonic stage 16, RNA in situ); 2 more
- pths: (embryonic stage 13, RNA in situ); (embryonic stage 16, RNA in situ); 2 more
- Rab5: (embryonic stage 14, RNA in situ); (embryonic stage 15, RNA in situ); 2 more
- Cat: (embryonic stage 16, RNA in situ); (embryonic stage 15, RNA in situ); 2 more
- GILT1: (embryonic stage 14, RNA in situ); (embryonic stage 13, RNA in situ); 2 more
- Pino: (embryonic stage 13, RNA in situ); (embryonic stage 16, RNA in situ); 2 more
- l(2)09851: (embryonic stage 16, RNA in situ); (embryonic stage 15, RNA in situ); 2 more
- PolD1: (embryonic stage 15, RNA in situ); (embryonic stage 13, RNA in situ); 2 more
- Agps: (embryonic stage 13, RNA in situ); (embryonic stage 14, RNA in situ); 2 more
- lama: (embryonic stage 13, RNA in situ); (embryonic stage 14, RNA in situ); 2 more
- CG30440: (embryonic stage 13, RNA in situ); (embryonic stage 14, RNA in situ); 2 more
- nahoda: (embryonic stage 13, RNA in situ); (embryonic stage 14, RNA in situ); 2 more
- CG13313: (embryonic stage 15, RNA in situ); (embryonic stage 14, RNA in situ); 2 more
- scat: (embryonic stage 14, RNA in situ); (embryonic stage 13, RNA in situ); 2 more
- ATPsynO: (embryonic stage 16, RNA in situ); (embryonic stage 13, RNA in situ); 2 more
- CG9338: (embryonic stage 16, RNA in situ); (embryonic stage 14, RNA in situ); 2 more
- CG11089: (embryonic stage 13, RNA in situ); (embryonic stage 14, RNA in situ); 2 more
- Vha44: (embryonic stage 15, RNA in situ); (embryonic stage 14, RNA in situ); 2 more
- Past1: (embryonic stage 16, RNA in situ); (embryonic stage 15, RNA in situ); 2 more
- CG15118: (embryonic stage 15, RNA in situ); (embryonic stage 16, RNA in situ); 2 more
- Ak2: (embryonic stage 15, RNA in situ); (embryonic stage 14, RNA in situ); 2 more
- Fdx2: (embryonic stage 13, RNA in situ); (embryonic stage 15, RNA in situ); 2 more
- CG3097: (embryonic stage 16, RNA in situ); (embryonic stage 13, RNA in situ); 2 more
- Paics (PAICS bifunctional enzyme): (embryonic stage 16, RNA in situ); (embryonic stage 15, RNA in situ); 2 more
- PpD3: (embryonic stage 14, RNA in situ); (embryonic stage 13, RNA in situ); 2 more
- gem: (embryonic stage 16, RNA in situ); (embryonic stage 13, RNA in situ); 2 more
- CG13377: (embryonic stage 15, RNA in situ); (embryonic stage 13, RNA in situ); 2 more
- prage: (embryonic stage 15, RNA in situ); (embryonic stage 16, RNA in situ); 2 more
- CCT3: (embryonic stage 16, RNA in situ); (embryonic stage 14, RNA in situ); 2 more
- Msr-110: (embryonic stage 15, RNA in situ); (embryonic stage 14, RNA in situ); 2 more
- Pld (Phospholipase D): (embryonic stage 13, RNA in situ); (embryonic stage 14, RNA in situ); 2 more
- CG4678: (embryonic stage 15, RNA in situ); (embryonic stage 13, RNA in situ); 2 more
- wg: (embryonic stage 13, RNA in situ) PMID:23041176
- ND-20: (embryonic stage 13, RNA in situ); (embryonic stage 15, RNA in situ); 2 more
- CG7519: (embryonic stage 16, RNA in situ); (embryonic stage 15, RNA in situ); 2 more
- CG1273: (embryonic stage 15, RNA in situ); (embryonic stage 13, RNA in situ); 2 more
- CG15269 (uncharacterized protein): (embryonic stage 13, RNA in situ); (embryonic stage 15, RNA in situ); 2 more
- Pde8: (embryonic stage 13, RNA in situ); (embryonic stage 15, RNA in situ); 2 more
- SdhA: (embryonic stage 13, RNA in situ); (embryonic stage 14, RNA in situ); 2 more
- CCT2: (embryonic stage 13, RNA in situ); (embryonic stage 16, RNA in situ); 2 more
- lbl: (embryonic stage 13, RNA in situ); (embryonic stage 16, RNA in situ); 2 more
- ckn: (embryonic stage 15, RNA in situ); (embryonic stage 16, RNA in situ); 2 more
- CG13551: (embryonic stage 15, RNA in situ); (embryonic stage 13, RNA in situ); 2 more
- Vha100-2: (embryonic stage 13, RNA in situ); (embryonic stage 16, RNA in situ); 2 more
- dnk: (embryonic stage 14, RNA in situ); (embryonic stage 16, RNA in situ); 2 more
- CG42673: (embryonic stage 15, RNA in situ); (embryonic stage 14, RNA in situ); 2 more
- gsb-n: (embryonic stage 13, RNA in situ); (embryonic stage 14, RNA in situ); 2 more
- CG10527: (embryonic stage 16, RNA in situ); (embryonic stage 15, RNA in situ); 2 more
- nemy: (embryonic stage 13, RNA in situ); (embryonic stage 16, RNA in situ); 2 more
- CG42331: (embryonic stage 16, RNA in situ); (embryonic stage 15, RNA in situ); 2 more
- superdeath: (embryonic stage 15, RNA in situ); (embryonic stage 16, RNA in situ); 2 more
- tal-2A: (embryonic stage 16, RNA in situ); (embryonic stage 14, RNA in situ); 2 more
- Nap1: (embryonic stage 15, RNA in situ); (embryonic stage 13, RNA in situ); 2 more
- mfas (midline fasciclin): (embryonic stage 14, RNA in situ); (embryonic stage 15, RNA in situ); 2 more
- Cyt-b5: (embryonic stage 14, RNA in situ); (embryonic stage 15, RNA in situ); 2 more
- CG9411: (embryonic stage 16, RNA in situ); (embryonic stage 14, RNA in situ); 2 more
- CG17782: (embryonic stage 15, RNA in situ); (embryonic stage 13, RNA in situ); 2 more
- Prat: (embryonic stage 14, RNA in situ); (embryonic stage 15, RNA in situ); 2 more
- NFAT: (embryonic stage 15, RNA in situ); (embryonic stage 14, RNA in situ); 2 more
- CG17780: (embryonic stage 15, RNA in situ); (embryonic stage 13, RNA in situ); 2 more
- CG11980: (embryonic stage 14, RNA in situ); (embryonic stage 13, RNA in situ); 2 more
- CG30349: (embryonic stage 14, RNA in situ); (embryonic stage 16, RNA in situ); 2 more
- Stt3B: (embryonic stage 15, RNA in situ); (embryonic stage 13, RNA in situ); 2 more
- crok: (embryonic stage 16, RNA in situ); (embryonic stage 15, RNA in situ); 2 more
- Etfb: (embryonic stage 14, RNA in situ); (embryonic stage 13, RNA in situ); 2 more
- CG42342: (embryonic stage 13, RNA in situ); (embryonic stage 14, RNA in situ); 2 more
- l(3)07882: (embryonic stage 15, RNA in situ); (embryonic stage 14, RNA in situ); 2 more
- wus: (embryonic stage 14, RNA in situ); (embryonic stage 16, RNA in situ); 2 more
- rtet: (embryonic stage 13, RNA in situ); (embryonic stage 16, RNA in situ); 2 more
- ND-30: (embryonic stage 13, RNA in situ); (embryonic stage 15, RNA in situ); 2 more
- form3: (embryonic stage 16, RNA in situ) PMID:15385168
- Vha55: (embryonic stage 15, RNA in situ); (embryonic stage 16, RNA in situ); 2 more
- Rrp5: (embryonic stage 13, RNA in situ); (embryonic stage 14, RNA in situ); 2 more
- mRpS31: (embryonic stage 13, RNA in situ); (embryonic stage 15, RNA in situ); 2 more
- Tsp66E: (embryonic stage 14, RNA in situ); (embryonic stage 13, RNA in situ); 2 more
- CG1986: (embryonic stage 16, RNA in situ); (embryonic stage 13, RNA in situ); 2 more
- bou: (embryonic stage 16, RNA in situ); (embryonic stage 13, RNA in situ); 2 more
- CG5885: (embryonic stage 13, RNA in situ); (embryonic stage 16, RNA in situ); 2 more
- luna: (embryonic stage 16, RNA in situ); (embryonic stage 15, RNA in situ); 2 more
- CG8654: (embryonic stage 13, RNA in situ); (embryonic stage 15, RNA in situ); 2 more
- RFeSP: (embryonic stage 14, RNA in situ); (embryonic stage 15, RNA in situ); 2 more
- l(1)G0320: (embryonic stage 16, RNA in situ); (embryonic stage 13, RNA in situ); 2 more
- Lgr1 (Leucine-rich repeat-containing G protein-coupled receptor 1): (embryonic stage 14, RNA in situ); (embryonic stage 13, RNA in situ); 2 more
- Fkbp14: (embryonic stage 13, RNA in situ); (embryonic stage 15, RNA in situ); 2 more
- Sam-S: (embryonic stage 16, RNA in situ); (embryonic stage 13, RNA in situ); 2 more
- row: (embryonic stage 16, RNA in situ); (embryonic stage 15, RNA in situ); 2 more
- mys: (embryonic stage 14, RNA in situ); (embryonic stage 15, RNA in situ); 2 more
- ATbp: (embryonic stage 13, RNA in situ); (embryonic stage 16, RNA in situ); 2 more
- Tif-IA: (embryonic stage 15, RNA in situ); (embryonic stage 16, RNA in situ); 2 more
- Amph: (embryonic stage 14, RNA in situ); (embryonic stage 13, RNA in situ); 2 more
- NHP2: (embryonic stage 14, RNA in situ); (embryonic stage 16, RNA in situ); 2 more
- Tmhs: (embryonic stage 15, RNA in situ); (embryonic stage 16, RNA in situ); 2 more
- Smox (Smad on X): (embryonic stage 13, RNA in situ); (embryonic stage 16, RNA in situ); 2 more
- otp (orthopedia): (embryonic stage 13, RNA in situ); (embryonic stage 15, RNA in situ); 2 more
- Lipt1: (embryonic stage 16, RNA in situ); (embryonic stage 13, RNA in situ); 2 more
- clu: (embryonic stage 16, RNA in situ); (embryonic stage 15, RNA in situ); 2 more
- und: (embryonic stage 13, RNA in situ); (embryonic stage 14, RNA in situ); 2 more
- r-l: (embryonic stage 15, RNA in situ); (embryonic stage 13, RNA in situ); 2 more
- eve: (embryonic stage 15, RNA in situ); (embryonic stage 16, RNA in situ); 2 more
- LysRS: (embryonic stage 14, RNA in situ); (embryonic stage 13, RNA in situ); 2 more
- ATPsynF (ATP synthase, subunit F): (embryonic stage 15, RNA in situ); (embryonic stage 14, RNA in situ); 2 more
- CG43366: (embryonic stage 15, RNA in situ); (embryonic stage 13, RNA in situ); 2 more
- Osi14: (embryonic stage 13, RNA in situ); (embryonic stage 14, RNA in situ); 2 more
- CG10565: (embryonic stage 16, RNA in situ); (embryonic stage 15, RNA in situ); 2 more
- 18w: (embryonic stage 13, RNA in situ); (embryonic stage 15, RNA in situ); 2 more
- CG32473: (embryonic stage 13, RNA in situ); (embryonic stage 15, RNA in situ); 2 more
- Reg-5: (embryonic stage 16, RNA in situ); (embryonic stage 14, RNA in situ); 2 more
- CG7016: (embryonic stage 15, RNA in situ); (embryonic stage 13, RNA in situ); 2 more
- Np: (embryonic stage 15, RNA in situ); (embryonic stage 14, RNA in situ); 2 more
- tfc: (embryonic stage 14, RNA in situ); (embryonic stage 16, RNA in situ); 2 more
- CG11771: (embryonic stage 14, RNA in situ); (embryonic stage 16, RNA in situ); 2 more
- CaBP1: (embryonic stage 13, RNA in situ); (embryonic stage 15, RNA in situ); 2 more
- Nep2: (embryonic stage 14, RNA in situ); (embryonic stage 15, RNA in situ); 2 more
- Ttd14: (embryonic stage 14, RNA in situ); (embryonic stage 13, RNA in situ); 2 more
- Efhc1.2: (embryonic stage 14, RNA in situ); (embryonic stage 15, RNA in situ); 2 more
- NKCC: (embryonic stage 13, RNA in situ); (embryonic stage 16, RNA in situ); 2 more
- Spn100A: (embryonic stage 14, RNA in situ); (embryonic stage 15, RNA in situ); 2 more
- mtg: (embryonic stage 15, RNA in situ); (embryonic stage 13, RNA in situ); 2 more
- Afg3l2: (embryonic stage 14, RNA in situ); (embryonic stage 13, RNA in situ); 2 more
- IP3K2: (embryonic stage 13, RNA in situ); (embryonic stage 14, RNA in situ); 2 more
- RnrS: (embryonic stage 13, RNA in situ); (embryonic stage 14, RNA in situ); 2 more
- Moe: (embryonic stage 14, RNA in situ); (embryonic stage 16, RNA in situ); 2 more
- Dus2: (embryonic stage 16, RNA in situ); (embryonic stage 14, RNA in situ); 2 more
- LeuRS-m (Leucyl-tRNA synthetase, mitochondrial): (embryonic stage 14, RNA in situ); (embryonic stage 13, RNA in situ); 2 more
- Wnt4: (embryonic stage 13, RNA in situ); (embryonic stage 15, RNA in situ); 2 more
- Nopp140: (embryonic stage 15, RNA in situ); (embryonic stage 14, RNA in situ); 2 more
- CG18135: (embryonic stage 15, RNA in situ); (embryonic stage 14, RNA in situ); 2 more
- OtopLb: (embryonic stage 13, RNA in situ); (embryonic stage 15, RNA in situ); 2 more
- CG5033: (embryonic stage 16, RNA in situ); (embryonic stage 15, RNA in situ); 2 more
- CG43861: (embryonic stage 15, RNA in situ); (embryonic stage 16, RNA in situ); 2 more
- fok: (embryonic stage 13, RNA in situ); (embryonic stage 14, RNA in situ); 2 more
- Mpcp2: (embryonic stage 15, RNA in situ); (embryonic stage 14, RNA in situ); 2 more
- ich: (embryonic stage 13, RNA in situ); (embryonic stage 16, RNA in situ); 2 more
- Br140: (embryonic stage 15, RNA in situ); (embryonic stage 16, RNA in situ); 2 more
- Trpm: (embryonic stage 13, RNA in situ); (embryonic stage 15, RNA in situ); 2 more
- CG5762: (embryonic stage 13, RNA in situ); (embryonic stage 14, RNA in situ); 2 more
- CG11076: (embryonic stage 13, RNA in situ); (embryonic stage 15, RNA in situ); 2 more
- ect: (embryonic stage 14, RNA in situ); (embryonic stage 16, RNA in situ); 2 more
- Prps: (embryonic stage 15, RNA in situ); (embryonic stage 14, RNA in situ); 2 more
- CG31871 (uncharacterized protein): (embryonic stage 16, RNA in situ); (embryonic stage 14, RNA in situ); 2 more
- Spn88Ea: (embryonic stage 16, RNA in situ); (embryonic stage 13, RNA in situ); 2 more
- CG14275: (embryonic stage 16, RNA in situ); (embryonic stage 14, RNA in situ); 2 more
- ATPsyngamma: (embryonic stage 14, RNA in situ); (embryonic stage 13, RNA in situ); 2 more
- Art3: (embryonic stage 15, RNA in situ); (embryonic stage 14, RNA in situ); 2 more
- CG13005: (embryonic stage 14, RNA in situ); (embryonic stage 15, RNA in situ); 2 more
- CG32564 (uncharacterized protein): (embryonic stage 14, RNA in situ); (embryonic stage 13, RNA in situ); 2 more
- CG42837: (embryonic stage 14, RNA in situ); (embryonic stage 16, RNA in situ); 2 more
- Idh3a (Isocitrate dehydrogenase 3a): (embryonic stage 16, RNA in situ); (embryonic stage 13, RNA in situ); 2 more
- kcc: (embryonic stage 13, RNA in situ); (embryonic stage 14, RNA in situ); 2 more
- Cad96Ca: (embryonic stage 16, RNA in situ); (embryonic stage 14, RNA in situ); 2 more
- CG13220 (uncharacterized protein): (embryonic stage 15, RNA in situ); (embryonic stage 16, RNA in situ); 2 more
- Non3: (embryonic stage 16, RNA in situ); (embryonic stage 13, RNA in situ); 2 more
- P32: (embryonic stage 16, RNA in situ); (embryonic stage 14, RNA in situ); 2 more
- Nrg: (embryonic stage 15, RNA in situ); (embryonic stage 14, RNA in situ); 2 more
- AhcyL1: (embryonic stage 15, RNA in situ); (embryonic stage 14, RNA in situ); 2 more
- CG4702: (embryonic stage 13, RNA in situ); (embryonic stage 16, RNA in situ); 2 more
- Cyp49a1: (embryonic stage 15, RNA in situ); (embryonic stage 16, RNA in situ); 2 more
- CG3902: (embryonic stage 15, RNA in situ); (embryonic stage 16, RNA in situ); 2 more
- Hexo1 (Hexosaminidase 1): (embryonic stage 13, RNA in situ); (embryonic stage 16, RNA in situ); 2 more
- Polr1B: (embryonic stage 13, RNA in situ); (embryonic stage 14, RNA in situ); 2 more
- neo: (embryonic stage 13, RNA in situ); (embryonic stage 16, RNA in situ); 2 more
- ND-19 (NADH dehydrogenase (ubiquinone) 19 kDa subunit): (embryonic stage 13, RNA in situ); (embryonic stage 15, RNA in situ); 2 more
- Tsp74F: (embryonic stage 15, RNA in situ); (embryonic stage 14, RNA in situ); 2 more
- Cyt-c1: (embryonic stage 14, RNA in situ); (embryonic stage 13, RNA in situ); 2 more
- CG32344: (embryonic stage 14, RNA in situ); (embryonic stage 15, RNA in situ); 2 more
- Hsp60A: (embryonic stage 13, RNA in situ); (embryonic stage 16, RNA in situ); 2 more
- CG32278: (embryonic stage 16, RNA in situ); (embryonic stage 13, RNA in situ); 2 more
- ath: (embryonic stage 13, RNA in situ); (embryonic stage 14, RNA in situ); 2 more
- Hmgs: (embryonic stage 16, RNA in situ); (embryonic stage 13, RNA in situ); 2 more
- Sox100B: (embryonic stage 16, RNA in situ); (embryonic stage 13, RNA in situ); 2 more
- ine: (embryonic stage 14, RNA in situ); (embryonic stage 16, RNA in situ); 2 more
- CG8180: (embryonic stage 13, RNA in situ); (embryonic stage 15, RNA in situ); 2 more
- Myc: (embryonic stage 16, RNA in situ); (embryonic stage 14, RNA in situ); 2 more
- Nle: (embryonic stage 15, RNA in situ); (embryonic stage 13, RNA in situ); 2 more
- Dph5: (embryonic stage 16, RNA in situ); (embryonic stage 13, RNA in situ); 2 more
- cold: (embryonic stage 14, RNA in situ); (embryonic stage 13, RNA in situ); 2 more
- CG13284: (embryonic stage 14, RNA in situ); (embryonic stage 16, RNA in situ); 2 more
- Noa36: (embryonic stage 13, RNA in situ); (embryonic stage 15, RNA in situ); 2 more
- Eglp4: (embryonic stage 16, RNA in situ); (embryonic stage 13, RNA in situ); 2 more
- Snp: (embryonic stage 14, RNA in situ); (embryonic stage 13, RNA in situ); 2 more
- nrv1: (embryonic stage 14, RNA in situ); (embryonic stage 16, RNA in situ); 2 more
- CG3328: (embryonic stage 14, RNA in situ); (embryonic stage 16, RNA in situ); 2 more
- ImpL1: (embryonic stage 14, RNA in situ); (embryonic stage 15, RNA in situ); 2 more
- CG11267: (embryonic stage 14, RNA in situ); (embryonic stage 15, RNA in situ); 2 more
- ftz-f1: (embryonic stage 13, RNA in situ); (embryonic stage 16, RNA in situ); 2 more
- l(1)G0289: (embryonic stage 16, RNA in situ); (embryonic stage 15, RNA in situ); 2 more
- CCT5: (embryonic stage 13, RNA in situ); (embryonic stage 16, RNA in situ); 2 more
- Idgf4: (embryonic stage 13, RNA in situ); (embryonic stage 15, RNA in situ); 2 more
- CG33111: (embryonic stage 13, RNA in situ); (embryonic stage 15, RNA in situ); 2 more
- CG11275: (embryonic stage 14, RNA in situ); (embryonic stage 15, RNA in situ); 2 more
- Pbgs: (embryonic stage 14, RNA in situ); (embryonic stage 16, RNA in situ); 2 more
- CG14419: (embryonic stage 15, RNA in situ); (embryonic stage 13, RNA in situ); 2 more
- mAcon1: (embryonic stage 14, RNA in situ); (embryonic stage 16, RNA in situ); 2 more
- CG31038: (embryonic stage 13, RNA in situ); (embryonic stage 16, RNA in situ); 2 more
- ple: (embryonic stage 16, RNA in situ); (embryonic stage 15, RNA in situ); 2 more
- CG12091: (embryonic stage 13, RNA in situ); (embryonic stage 16, RNA in situ); 2 more
- Fkbp39: (embryonic stage 14, RNA in situ); (embryonic stage 16, RNA in situ); 2 more
- ND-23 (NADH dehydrogenase (ubiquinone) 23 kDa subunit): (embryonic stage 16, RNA in situ); (embryonic stage 15, RNA in situ); 2 more
- CG9628: (embryonic stage 15, RNA in situ); (embryonic stage 16, RNA in situ); 2 more
- ps: (embryonic stage 16, RNA in situ); (embryonic stage 15, RNA in situ); 2 more
- Pdp1 (PAR-domain protein 1): (embryonic stage 13, RNA in situ); (embryonic stage 14, RNA in situ); 2 more
- nop5: (embryonic stage 13, RNA in situ); (embryonic stage 14, RNA in situ); 2 more
- CG17834: (embryonic stage 14, RNA in situ); (embryonic stage 15, RNA in situ); 2 more
- Myd88: (embryonic stage 15, RNA in situ); (embryonic stage 14, RNA in situ); 2 more
- miple2: (embryonic stage 16, RNA in situ); (embryonic stage 15, RNA in situ); 2 more
- fkh: (embryonic stage 16, RNA in situ); (embryonic stage 13, RNA in situ); 2 more
- CG13216 (uncharacterized protein): (embryonic stage 15, RNA in situ); (embryonic stage 13, RNA in situ); 2 more
- RnrL: (embryonic stage 15, RNA in situ); (embryonic stage 16, RNA in situ); 2 more
- CCT8: (embryonic stage 15, RNA in situ); (embryonic stage 13, RNA in situ); 2 more
- ND-51: (embryonic stage 16, RNA in situ); (embryonic stage 14, RNA in situ); 2 more
- gsb: (embryonic stage 13, RNA in situ); (embryonic stage 16, RNA in situ); 2 more
- CG7179: (embryonic stage 15, RNA in situ); (embryonic stage 13, RNA in situ); 2 more
- CG3842: (embryonic stage 13, RNA in situ); (embryonic stage 14, RNA in situ); 2 more
- PCNA: (embryonic stage 14, RNA in situ); (embryonic stage 15, RNA in situ); 2 more
- tal-1A: (embryonic stage 16, RNA in situ); (embryonic stage 15, RNA in situ); 2 more
- CG8728: (embryonic stage 14, RNA in situ); (embryonic stage 16, RNA in situ); 2 more
- dysf: (embryonic stage 14, RNA in situ); (embryonic stage 13, RNA in situ); 4 more
- tal-3A: (embryonic stage 15, RNA in situ); (embryonic stage 16, RNA in situ); 2 more
- YME1L: (embryonic stage 15, RNA in situ); (embryonic stage 16, RNA in situ); 2 more
- CG14960: (embryonic stage 13, RNA in situ); (embryonic stage 16, RNA in situ); 2 more
- CG13616: (embryonic stage 13, RNA in situ); (embryonic stage 14, RNA in situ); 2 more
- yin: (embryonic stage 14, RNA in situ); (embryonic stage 13, RNA in situ); 2 more
- eEF1delta: (embryonic stage 15, RNA in situ); (embryonic stage 13, RNA in situ); 2 more
- CG12075: (embryonic stage 14, RNA in situ); (embryonic stage 15, RNA in situ); 2 more
- VhaAC39-1: (embryonic stage 13, RNA in situ); (embryonic stage 16, RNA in situ); 2 more
- CG9993: (embryonic stage 15, RNA in situ); (embryonic stage 13, RNA in situ); 2 more
- cysu: (embryonic stage 13, RNA in situ); (embryonic stage 16, RNA in situ); 2 more
- CG8468: (embryonic stage 13, RNA in situ); (embryonic stage 15, RNA in situ); 2 more
- mRpL43: (embryonic stage 16, RNA in situ); (embryonic stage 15, RNA in situ); 2 more
- Gar1: (embryonic stage 16, RNA in situ); (embryonic stage 13, RNA in situ); 2 more
- IleRS: (embryonic stage 15, RNA in situ); (embryonic stage 14, RNA in situ); 2 more
- CG6937: (embryonic stage 13, RNA in situ); (embryonic stage 15, RNA in situ); 2 more
- CG8249: (embryonic stage 16, RNA in situ); (embryonic stage 15, RNA in situ); 2 more
- emei: (embryonic stage 13, RNA in situ); (embryonic stage 16, RNA in situ); 2 more
- Rbf: (embryonic stage 15, RNA in situ); (embryonic stage 16, RNA in situ); 2 more
- CG13362: (embryonic stage 16, RNA in situ); (embryonic stage 15, RNA in situ); 2 more
- fj: (embryonic stage 15, RNA in situ); (embryonic stage 16, RNA in situ); 2 more
- CG1806: (embryonic stage 16, RNA in situ); (embryonic stage 15, RNA in situ); 2 more
- Idh: (embryonic stage 13, RNA in situ); (embryonic stage 16, RNA in situ); 2 more
- CG9281: (embryonic stage 15, RNA in situ); (embryonic stage 14, RNA in situ); 2 more
- CenB1A: (embryonic stage 13, RNA in situ); (embryonic stage 14, RNA in situ); 2 more
- Xrp1: (embryonic stage 14, RNA in situ); (embryonic stage 15, RNA in situ); 2 more
- kermit: (embryonic stage 16, RNA in situ); (embryonic stage 14, RNA in situ); 2 more
- mRpS10: (embryonic stage 15, RNA in situ); (embryonic stage 13, RNA in situ); 2 more
- CG10211: (embryonic stage 15, RNA in situ); (embryonic stage 14, RNA in situ); 2 more
- mEFG1: (embryonic stage 14, RNA in situ); (embryonic stage 13, RNA in situ); 2 more
- Qsox1: (embryonic stage 14, RNA in situ); (embryonic stage 15, RNA in situ); 2 more
- CG7841: (embryonic stage 15, RNA in situ); (embryonic stage 16, RNA in situ); 2 more
- CCT4: (embryonic stage 16, RNA in situ); (embryonic stage 13, RNA in situ); 2 more
- pcs: (embryonic stage 14, RNA in situ); (embryonic stage 13, RNA in situ); 2 more
- anox: (embryonic stage 13, RNA in situ); (embryonic stage 16, RNA in situ); 2 more
- Pka-R2: (embryonic stage 15, RNA in situ); (embryonic stage 14, RNA in situ); 2 more
- Tsf2: (embryonic stage 15, RNA in situ); (embryonic stage 16, RNA in situ); 2 more
- ken: (embryonic stage 16, RNA in situ); (embryonic stage 13, RNA in situ); 2 more
- Mitofilin: (embryonic stage 16, RNA in situ); (embryonic stage 15, RNA in situ); 2 more
- kdn (knockdown): (embryonic stage 14, RNA in situ); (embryonic stage 16, RNA in situ); 2 more
- AnxB11: (embryonic stage 16, RNA in situ); (embryonic stage 13, RNA in situ); 2 more
- CG4972: (embryonic stage 16, RNA in situ); (embryonic stage 14, RNA in situ); 2 more
- Jhbp12: (embryonic stage 13, RNA in situ); (embryonic stage 15, RNA in situ); 2 more
- Tom20: (embryonic stage 14, RNA in situ); (embryonic stage 13, RNA in situ); 2 more
- boi: (embryonic stage 14, RNA in situ); (embryonic stage 16, RNA in situ); 2 more
- CG13698: (embryonic stage 14, RNA in situ); (embryonic stage 16, RNA in situ); 2 more
- CG45064: (embryonic stage 15, RNA in situ); (embryonic stage 14, RNA in situ); 2 more
- Dld: (embryonic stage 15, RNA in situ); (embryonic stage 14, RNA in situ); 2 more
- aus: (embryonic stage 16, RNA in situ); (embryonic stage 15, RNA in situ); 2 more
- COX5B: (embryonic stage 15, RNA in situ); (embryonic stage 14, RNA in situ); 2 more
- mRpS5: (embryonic stage 16, RNA in situ); (embryonic stage 14, RNA in situ); 2 more
- CG8531: (embryonic stage 16, RNA in situ); (embryonic stage 14, RNA in situ); 2 more
- RhoGEF64C: (embryonic stage 13, RNA in situ); (embryonic stage 14, RNA in situ); 2 more
- Cyt-c-p: (embryonic stage 14, RNA in situ); (embryonic stage 13, RNA in situ); 2 more
- CG10341: (embryonic stage 15, RNA in situ); (embryonic stage 16, RNA in situ); 2 more
- tal-AA: (embryonic stage 15, RNA in situ); (embryonic stage 14, RNA in situ); 2 more
- CG10657: (embryonic stage 16, RNA in situ); (embryonic stage 14, RNA in situ); 2 more
- CCT1: (embryonic stage 15, RNA in situ); (embryonic stage 14, RNA in situ); 2 more
- Acat2: (embryonic stage 15, RNA in situ); (embryonic stage 16, RNA in situ); 2 more
- CG4324: (embryonic stage 15, RNA in situ); (embryonic stage 14, RNA in situ); 2 more
- CG33465: (embryonic stage 16, RNA in situ); (embryonic stage 14, RNA in situ); 2 more
- CG6028: (embryonic stage 14, RNA in situ); (embryonic stage 15, RNA in situ); 2 more
- St1: (embryonic stage 13, RNA in situ); (embryonic stage 16, RNA in situ); 2 more
- Ptr: (embryonic stage 14, RNA in situ); (embryonic stage 16, RNA in situ); 2 more
- SLIRP1: (embryonic stage 13, RNA in situ); (embryonic stage 14, RNA in situ); 2 more
- bru1: (embryonic stage 15, RNA in situ); (embryonic stage 13, RNA in situ); 2 more
- CG45065: (embryonic stage 14, RNA in situ); (embryonic stage 16, RNA in situ); 2 more
- mthl9: (embryonic stage 16, RNA in situ); (embryonic stage 13, RNA in situ); 2 more
- TFAM: (embryonic stage 13, RNA in situ); (embryonic stage 16, RNA in situ); 2 more
- ND-B14: (embryonic stage 16, RNA in situ); (embryonic stage 14, RNA in situ); 2 more
- CG17781: (embryonic stage 14, RNA in situ); (embryonic stage 15, RNA in situ); 2 more
- ND-42: (embryonic stage 13, RNA in situ); (embryonic stage 15, RNA in situ); 2 more
- AMPdeam: (embryonic stage 13, RNA in situ); (embryonic stage 14, RNA in situ); 2 more
- CG15629: (embryonic stage 14, RNA in situ); (embryonic stage 16, RNA in situ); 2 more
- CG6409: (embryonic stage 14, RNA in situ); (embryonic stage 13, RNA in situ); 2 more
- CG14626: (embryonic stage 13, RNA in situ); (embryonic stage 14, RNA in situ); 2 more
- Pdhb: (embryonic stage 13, RNA in situ); (embryonic stage 14, RNA in situ); 2 more
- Grp170: (embryonic stage 16, RNA in situ); (embryonic stage 13, RNA in situ); 2 more

Structure: embryonic anal pad
Anal pad of the embryo.
Identifier: FBbt:00005748
Parent terms: is a anal pad; is a ventral ectoderm derivative; part of embryonic ventral epidermis
